# carnitine O-palmitoyltransferase activity

Organism: Saccharomyces cerevisiae S288C
Source: Gene Ontology annotations
Aspect: molecular function
Evidence codes: ISS sequence or structural similarity

Catalysis of the reaction: palmitoyl-CoA + L-carnitine = CoA + L-palmitoylcarnitine.

Genes annotated directly (1):
- YAT1 (carnitine O-acetyltransferase YAT1): enables, ISS PMID:8262985

Identifier: GO:0004095
Parent terms: is a carnitine O-acyltransferase activity; is a O-palmitoyltransferase activity
